GO term: enzyme-substrate adaptor activity
Species: Bos taurus
Database: Gene Ontology annotations
Description: An adaptor that brings together an enzyme and its substrate. Adaptors recruit the substrate to its enzyme, thus contributing to substrate selection and specificity.
Identifier: GO:0140767
Parent terms: is a protein-macromolecule adaptor activity
Child terms with annotated genes: protein ADP-ribosyltransferase-substrate adaptor activity (4); ubiquitin-like ligase-substrate adaptor activity (103)
Aspect: molecular function
Evidence codes: IBA biological aspect of ancestor; IDA direct assay; IEA electronic annotation; ISS sequence or structural similarity

Genes annotated directly (4):
- PIK3R1 (phosphoinositide-3-kinase regulatory subunit 1): enables, IDA (part of phosphatidylinositol 3-kinase/protein kinase B signal transduction) PMID:1322797
- MAPKAP1 (MAPK associated protein 1): enables, ISS; IEA
- TUT1 (terminal uridylyl transferase 1, U6 snRNA-specific): enables, ISS
- ANAPC7 (anaphase promoting complex subunit 7): enables, IBA; IEA

Genes annotated directly: enables, IEA (5):
- EME2 (essential meiotic structure-specific endonuclease subunit 2)
- SKP2 (S-phase kinase associated protein 2)
- RPTOR (regulatory associated protein of MTOR complex 1)
- RBM47 (RNA binding motif protein 47)
- MAGI3 (membrane associated guanylate kinase, WW and PDZ domain containing 3)

Genes annotated directly: enables, IBA (5):
CDC50A, CDC27, CDC50C, CDC23, ADRM1

Further genes annotated to more specific terms (106):
- AMBRA1 (autophagy and beclin 1 regulator 1)
- APPBP2 (amyloid beta precursor protein binding protein 2)
- ARMC5 (armadillo repeat containing 5)
- ARRDC1 (arrestin domain containing 1)
- ARRDC4 (arrestin domain containing 4)
- ASB1 (ankyrin repeat and SOCS box containing 1)
- ASB11 (ankyrin repeat and SOCS box containing 11)
- ASB14 (ankyrin repeat and SOCS box containing 14)
- ASB7 (ankyrin repeat and SOCS box containing 7)
- AXIN1 (axin 1)
- BTRC (beta-transducin repeat containing E3 ubiquitin protein ligase)
- CCIN (calicin)
- CDC20 (cell division cycle 20)
- CDK5RAP3 (CDK5 regulatory subunit associated protein 3)
- CRBN (cereblon)
- DCAF1 (DDB1 and CUL4 associated factor 1)
- DCAF12 (DDB1 and CUL4 associated factor 12)
- DCAF13 (DDB1 and CUL4 associated factor 13)
- DET1 (DET1 partner of COP1 E3 ubiquitin ligase)
- DTX3L (deltex E3 ubiquitin ligase 3L)
- ENC1 (ectodermal-neural cortex 1)
- ERCC8 (ERCC excision repair 8, CSA ubiquitin ligase complex subunit)
- FBXL12 (F-box and leucine rich repeat protein 12)
- FBXL17 (F-box and leucine rich repeat protein 17)
- FBXL18 (F-box and leucine rich repeat protein 18)
- FBXL2 (F-box and leucine rich repeat protein 2)
- FBXL21 (F-box and leucine rich repeat protein 21)
- FBXL22 (F-box and leucine rich repeat protein 22)
- FBXL4 (F-box and leucine rich repeat protein 4)
- FBXL6 (F-box and leucine rich repeat protein 6)
- FBXL8 (F-box and leucine rich repeat protein 8)
- FBXO10 (F-box protein 10)
- FBXO11 (F-box protein 11)
- FBXO28 (F-box protein 28)
- FBXO3 (F-box protein 3)
- FBXO38 (F-box protein 38)
- FBXO4 (F-box protein 4)
- FBXO42 (F-box protein 42)
- FBXO44 (F-box protein 44)
- FBXO45 (F-box protein 45)
- FBXO46 (F-box protein 46)
- FBXO48 (F-box protein 48)
- FBXO9 (F-box protein 9)
- FBXW7 (F-box and WD repeat domain containing 7)
- FBXW8 (F-box and WD repeat domain containing 8)
- FEM1A (fem-1 homolog A)
- FEM1B (fem-1 homolog B)
- FEM1C (fem-1 homolog C)
- FZR1 (fizzy and cell division cycle 20 related 1)
- HPF1 (histone PARylation factor 1)
- IVNS1ABP (influenza virus NS1A binding protein)
- KBTBD12 (kelch repeat and BTB domain containing 12)
- KBTBD6 (kelch repeat and BTB domain containing 6)
- KCTD10 (potassium channel tetramerization domain containing 10)
- KCTD13 (potassium channel tetramerization domain containing 13)
- KCTD17 (potassium channel tetramerization domain containing 17)
- KLHDC1 (kelch domain containing 1)
- KLHDC10 (kelch domain containing 10)
- KLHDC2 (kelch domain containing 2)
- KLHDC3 (kelch domain containing 3)
- KLHL10 (kelch like family member 10)
- KLHL11 (kelch like family member 11)
- KLHL12 (kelch like family member 12)
- KLHL13 (kelch like family member 13)
- KLHL15 (kelch like family member 15)
- KLHL17 (kelch like family member 17)
- KLHL2 (kelch like family member 2)
- KLHL20 (kelch like family member 20)
- KLHL21 (kelch like family member 21)
- KLHL23 (kelch like family member 23)
- KLHL24 (kelch like family member 24)
- KLHL25 (kelch like family member 25)
- KLHL27 (kelch like family member 27)
- KLHL29 (kelch like family member 29)
- KLHL3 (kelch like family member 3)
- KLHL30 (kelch like family member 30)
- KLHL32 (kelch like family member 32)
- KLHL36 (kelch like family member 36)
- KLHL38 (kelch like family member 38)
- KLHL4 (kelch like family member 4)
- KLHL6 (kelch like family member 6)
- KLHL9 (kelch like family member 9)
- LOC100299783 (PRAME family member 8)
- LOC517884 (PRAME family member 12)
- LRRC58 (leucine rich repeat containing 58)
- LRRC75A (leucine rich repeat containing 75A)
- NMNAT1 (nicotinamide nucleotide adenylyltransferase 1)
- NMNAT2 (nicotinamide nucleotide adenylyltransferase 2)
- PAQR3 (progestin and adipoQ receptor family member 3)
- PCMTD1 (protein-L-isoaspartate (D-aspartate) O-methyltransferase domain containing 1)
- PEF1 (penta-EF-hand domain containing 1)
- RAB40B (RAB40B, member RAS oncogene family)
- SEL1L (SEL1L adaptor subunit of ERAD E3 ubiquitin ligase)
- SH3BGRL (SH3 domain binding glutamate rich protein like)
- SMAD7 (SMAD family member 7)
- SOCS2 (suppressor of cytokine signaling 2)
- SOCS7 (suppressor of cytokine signaling 7)
- SPSB1 (splA/ryanodine receptor domain and SOCS box containing 1)
- SPSB3 (splA/ryanodine receptor domain and SOCS box containing 3)
- SPSB4 (splA/ryanodine receptor domain and SOCS box containing 4)
- TNFAIP1 (TNF alpha induced protein 1)
- TRIM55 (tripartite motif containing 55)
- TRPC4AP (transient receptor potential cation channel subfamily C member 4 associated protein)
- UBR4 (ubiquitin protein ligase E3 component n-recognin 4)
- WDR77 (WD repeat domain 77)
- ZSWIM8 (zinc finger SWIM-type containing 8)
